Structure: small intestine (part 1 of 3)
Species: Mus musculus
Database: Alliance of Genome Resources curated wild-type expression
Identifier: EMAPA:32834
Parent terms: part of intestine
Child terms with annotated genes: jejunum (772); duodenum (913); ileum (1173); small intestine crypt of lieberkuhn (65); small intestine epithelium (162); small intestine Peyer's patch (1); intestinal villus (102); small intestine wall (197); small intestine mesenchyme (59); Brunner's gland (2); small intestine vascular element (3)
Aspect: anatomical structure
Further genes annotated only to more specific terms: 1206

Genes expressed here (1531):
- 1700088E04Rik: (TS28, knock-in reporter) PMID:24194600
- 2010106E10Rik: (TS28, RT-PCR) PMID:24916387
- 2010110K18Rik: (TS28, RT-PCR) PMID:34861058
- 3425401B19Rik (RIKEN cDNA 3425401B19 gene): (TS28, RT-PCR) PMID:38950288
- 4930563E22Rik: (TS28, knock-in reporter) PMID:24194600
- 4933427D14Rik (RIKEN cDNA 4933427D14 gene): (TS28, knock-in reporter) PMID:24194600
- A4galt (alpha 1,4-galactosyltransferase): (TS28, knock-in reporter) PMID:24194600
- Abca3: (TS28, knock-in reporter) PMID:24194600; (TS28, RT-PCR) PMID:16982851
- Abca7: (TS28, knock-in reporter) PMID:24194600
- Abcb6: (TS28, northern) PMID:16467350
- Abcb7: (TS28, northern) PMID:16467350
- Abcc3: (TS28, RT-PCR) PMID:23747249
- Abcg2: (TS24, immunohistochemistry) PMID:14697368; (TS28, knock-in reporter) PMID:24194600
- Abcg8: (TS28, knock-in reporter) PMID:24194600
- Abhd14a: (TS28, RT-PCR) PMID:14667578
- Abhd8: (TS28, knock-in reporter) PMID:24194600
- Abi3: (TS28, knock-in reporter) PMID:24194600
- Acap1: (TS28, knock-in reporter) PMID:24194600
- Acbd3: (TS28, knock-in reporter) PMID:24194600
- Ackr4: (TS28, RT-PCR)
- Acp5: (TS26, RNA in situ) PMID:10853965
- Acsm2: (TS28, knock-in reporter) PMID:24194600
- Acta2: (TS22, immunohistochemistry) PMID:41015031; (TS23, immunohistochemistry) PMID:41015031; 4 more
- Actg2 (actin, gamma 2, smooth muscle, enteric): (TS26, RT-PCR) PMID:17299133
- Acvr1: (TS26, RT-PCR) PMID:17299133
- Acvr1c: (TS28, knock-in reporter) PMID:24194600
- Acvrl1: (TS28, RT-PCR)
- Adam21 (a disintegrin and metallopeptidase domain 21): (TS28, RT-PCR)
- Adam33: (TS28, RT-PCR) PMID:11897009
- Adamts4: (TS28, RT-PCR)
- Adamts5: (TS28, RT-PCR)
- Adar: (TS28, knock-in reporter) PMID:24194600
- Adck2 (aarF domain containing kinase 2): (TS28, knock-in reporter) PMID:24194600
- Adcy1: (TS28, knock-in reporter) PMID:24194600
- Adcy3 (adenylate cyclase 3): (TS28, RT-PCR)
- Adcy4: (TS28, RT-PCR)
- Adcy7 (adenylate cyclase 7): (TS28, RT-PCR)
- Adgre1: (TS26, RT-PCR) PMID:35493520; (TS27, RT-PCR) PMID:35493520; 1 more
- Adgre4: (TS28, knock-in reporter) PMID:24194600
- Adgre5: (TS28, RT-PCR)
- Adgrf5: (TS28, RT-PCR) PMID:23590306
- Adh1: (TS28, RNA in situ) PMID:8892527
- Adipor1: (TS28, RT-PCR); (TS28, RT-PCR) PMID:18769639; 1 more
- Adipor2: (TS28, knock-in reporter) PMID:24194600; (TS28, RT-PCR)
- Adora1: (TS28, knock-in reporter) PMID:24194600
- Adora2b: (TS28, knock-in reporter) PMID:24194600
- Afg1l: (TS28, RT-PCR) PMID:12079282
- Agpat1: (TS28, knock-in reporter) PMID:24194600
- Agt (angiotensinogen): (TS21, RNA in situ) PMID:41015031; (TS23, RNA in situ) PMID:41015031; 1 more
- Ahnak: (TS28, knock-in reporter) PMID:24194600
- AI837181: (TS28, knock-in reporter) PMID:24194600
- Akap11 (A kinase anchor protein 11): (TS28, knock-in reporter) PMID:24194600
- Aldh1a1: (TS28, western) PMID:10570467
- Aldh1a2: (TS20, RT-PCR) PMID:17131407
- Aldh1a3: (TS28, knock-in reporter) PMID:24194600; (TS21, RNA in situ) PMID:35830795; 1 more
- Aldoa: (TS28, knock-in reporter) PMID:24194600
- Alg2 (ALG2 alpha-1,3/1,6-mannosyltransferase): (TS28, knock-in reporter) PMID:24194600
- Amigo1: (TS28, RT-PCR) PMID:12629050
- Amigo2: (TS28, RT-PCR) PMID:12629050
- Amigo3 (adhesion molecule with Ig like domain 3): (TS28, RT-PCR) PMID:12629050
- Amph: (TS27, RT-PCR) PMID:37042948
- Ankib1: (TS28, knock-in reporter) PMID:24194600
- Ankmy2: (TS28, western) PMID:25077969
- Ankrd54 (ankyrin repeat domain 54): (TS28, northern) PMID:19064729
- Anks4b (ankyrin repeat and sterile alpha motif domain containing 4B): (TS28, RT-PCR) PMID:15461667; (TS28, western) PMID:15461667
- Ap1ar: (TS28, knock-in reporter) PMID:24194600
- Ap1g1: (TS28, knock-in reporter) PMID:24194600
- Ap3s2: (TS28, knock-in reporter) PMID:24194600
- Ap4e1: (TS28, knock-in reporter) PMID:24194600
- Aph1a: (TS28, knock-in reporter) PMID:24194600
- Apob: (TS28, western) PMID:24916387; (TS28, RT-PCR) PMID:24916387
- Aptx: (TS28, knock-in reporter) PMID:24194600
- Aqp1: (TS28, knock-in reporter) PMID:24194600
- Aqp11 (aquaporin 11): (TS28, knock-in reporter) PMID:24194600
- Araf: (TS28, northern) PMID:1690378
- Arf1: (TS28, knock-in reporter) PMID:24194600
- Arf2: (TS28, knock-in reporter) PMID:24194600
- Arf6: (TS28, western) PMID:21069828
- Arhgdib: (TS28, northern) PMID:7512369
- Arhgef10: (TS28, knock-in reporter) PMID:24194600
- Arid3a: (TS28, knock-in reporter) PMID:24194600
- Arpc5l: (TS28, knock-in reporter) PMID:24194600
- Arrb1: (TS28, knock-in reporter) PMID:24194600
- Arrb2: (TS28, knock-in reporter) PMID:24194600
- Artn: (TS20, RT-PCR) PMID:22855506; (TS21, RT-PCR) PMID:22855506; 2 more
- Asah2: (TS28, northern) PMID:14557071
- Asb8 (ankyrin repeat and SOCS box-containing 8): (TS28, knock-in reporter) PMID:24194600
- Ascl2: (TS24, RT-PCR) PMID:23266329; (TS22, RT-PCR) PMID:23266329
- Asf1a: (TS28, knock-in reporter) PMID:24194600
- Aspn: (TS28, northern) PMID:11152695
- Atat1 (alpha tubulin acetyltransferase 1): (TS28, RT-PCR) PMID:23720746
- Atf2: (TS28, knock-in reporter) PMID:24194600
- Atg13: (TS28, knock-in reporter) PMID:24194600
- Atg3: (TS28, knock-in reporter) PMID:24194600
- Atn1: (TS28, knock-in reporter) PMID:24194600
- Atoh1: (TS23, RT-PCR) PMID:16971476; (TS25, RT-PCR) PMID:16971476; 4 more
- Atp11a (ATPase, class VI, type 11A): (TS26, RT-PCR) PMID:17983586
- Atp1a3: (TS24, RNA in situ) PMID:8203495
- Atp1b3: (TS28, northern) PMID:9003452
- Atp2a2: (TS28, knock-in reporter) PMID:24194600
- Atp5mk: (TS28, knock-in reporter) PMID:24194600
- Atp5po: (TS28, knock-in reporter) PMID:24194600
- Atp6v1b2: (TS26, RT-PCR) PMID:17983586
- Atp8a1: (TS28, RT-PCR)
- Atr: (TS28, knock-in reporter) PMID:24194600
- Atrip: (TS28, knock-in reporter) PMID:24194600
- Aurka: (TS28, knock-in reporter) PMID:24194600
- Aurkb: (TS28, RT-PCR) PMID:8647446
- Avpr1a: (TS28, RT-PCR)
- Avpr1b: (TS28, RT-PCR)
- Axin2: (TS28, knock-in reporter) PMID:24194600
- Axl: (TS28, RT-PCR)
- B3galnt1: (TS28, RT-PCR)
- B3galt2: (TS28, RT-PCR)
- B3galt5: (TS28, RT-PCR)
- B3gnt2: (TS28, northern) PMID:11210191; (TS28, RT-PCR)
- B3gnt3: (TS28, RT-PCR)
- Bach1: (TS28, knock-in reporter) PMID:24194600
- Bag3 (BCL2-associated athanogene 3): (TS28, knock-in reporter) PMID:24194600
- Barx1: (TS22, RNA in situ) PMID:18577384; (TS24, RNA in situ) PMID:18577384
- Bbox1: (TS28, knock-in reporter) PMID:24194600
- Bbs10: (TS28, knock-in reporter) PMID:24194600
- Bbs4: (TS28, knock-in reporter) PMID:24194600
- Bcl2: (TS22, western) PMID:10523863
- Bcl3: (TS28, knock-in reporter) PMID:24194600
- Bcl7b: (TS28, knock-in reporter) PMID:24194600
- Bco1: (TS28, northern) PMID:11092891; (TS28, western) PMID:11092891; 1 more
- Bcor: (TS28, RT-PCR) PMID:17344103
- Bcs1l: (TS28, western) PMID:17049929
- Bdkrb1: (TS28, RT-PCR)
- Bex1: (TS28, RT-PCR) PMID:25143383
- Bex2: (TS28, RT-PCR) PMID:25143383
- Bex3: (TS28, RT-PCR) PMID:25143383
- Bex4: (TS28, RT-PCR) PMID:25143383; (TS28, knock-in reporter) PMID:24194600
- Bex6: (TS28, knock-in reporter) PMID:24194600
- Bgn (biglycan): (TS28, northern) PMID:11152695
- Bhlha15: (TS21, RT-PCR) PMID:16971476; (TS23, RT-PCR) PMID:16971476; 2 more
- Bhlhe40: (TS28, knock-in reporter) PMID:24194600
- Bhlhe41: (TS28, RT-PCR) PMID:12657651
- Bin1: (TS27, RT-PCR) PMID:37042948
- Bloc1s2: (TS28, knock-in reporter) PMID:24194600
- Bltp1: (TS28, knock-in reporter) PMID:24194600
- Bmp1: (TS26, RT-PCR) PMID:17299133
- Bmp2: (TS26, RT-PCR) PMID:17299133; (TS24, RT-PCR) PMID:23266329
- Bmp4: (TS28, knock-in reporter) PMID:24194600; (TS25, RNA in situ) PMID:17299133; 1 more
- Bmp5: (TS25, RNA in situ) PMID:17299133; (TS26, RT-PCR) PMID:17299133
- Bmp6: (TS26, RT-PCR) PMID:17299133
- Bmp7: (TS26, RT-PCR) PMID:17299133
- Bmper (BMP-binding endothelial regulator): (TS26, RT-PCR) PMID:17299133
- Bmpr1a: (TS26, RT-PCR) PMID:17299133
- Bmpr2 (bone morphogenetic protein receptor type 2): (TS26, RT-PCR) PMID:17299133
- Bnc1: (TS27, immunohistochemistry) PMID:26923665
- Boc: (TS28, knock-in reporter) PMID:24194600
- Bola1: (TS28, knock-in reporter) PMID:24194600
- Borcs6: (TS28, knock-in reporter) PMID:24194600
- Btbd1: (TS28, knock-in reporter) PMID:24194600
- Btbd3: (TS28, knock-in reporter) PMID:24194600
- Btg2: (TS28, knock-in reporter) PMID:24194600
- Btrc: (TS28, knock-in reporter) PMID:24194600
- Bzw2: (TS28, knock-in reporter) PMID:24194600
- C1qb: (TS28, knock-in reporter) PMID:24194600
- C1ql1: (TS28, RT-PCR) PMID:20525073
- C1ql2: (TS28, RT-PCR) PMID:20525073
- C1ql3: (TS28, RT-PCR) PMID:20525073
- C1ql4: (TS28, RT-PCR) PMID:20525073
- Ca9: (TS28, RT-PCR) PMID:15385577; (TS28, western) PMID:15385577
- Cab39l: (TS28, knock-in reporter) PMID:24194600
- Cacna1b (calcium channel, voltage-dependent, N type, alpha 1B subunit): (TS28, knock-in reporter) PMID:24194600
- Cacna1c: (TS28, RT-PCR)
- Cacna1s: (TS28, knock-in reporter) PMID:24194600
- Cacna2d3: (TS28, RT-PCR); (TS28, knock-in reporter) PMID:24194600
- Cacng4: (TS28, RT-PCR)
- Calu: (TS28, northern) PMID:14980715
- Camp (cathelicidin antimicrobial peptide): (TS28, RT-PCR) PMID:9148921
- Capn7: (TS28, RT-PCR)
- Carf: (TS28, knock-in reporter) PMID:24194600
- Casp1: (TS26, RT-PCR) PMID:36640323
- Casp12: (TS28, RT-PCR)
- Casp3: (TS26, immunohistochemistry) PMID:16316411; (TS28, immunohistochemistry) PMID:31827281
- Casp6: (TS28, RT-PCR) PMID:24916387
- Cast: (TS28, knock-in reporter) PMID:24194600
- Casz1: (TS28, knock-in reporter) PMID:24194600
- Catsperz: (TS28, knock-in reporter) PMID:24194600
- Cblif (cobalamin binding intrinsic factor): (TS28, RT-PCR) PMID:34391772
- Cbx5: (TS28, knock-in reporter) PMID:22670227
- Ccdc28a: (TS28, knock-in reporter) PMID:24194600
- Cck: (TS28, RT-PCR)
- Ccl2: (TS26, RT-PCR) PMID:35493520; (TS27, RT-PCR) PMID:35493520
- Ccnb1: (TS28, knock-in reporter) PMID:24194600
- Ccnd2: (TS28, knock-in reporter) PMID:24194600
- Ccnt2: (TS28, knock-in reporter) PMID:24194600
- Ccny: (TS28, RT-PCR) PMID:27203244
- Ccnyl1: (TS28, RT-PCR) PMID:27203244
- Ccr1l1: (TS28, RT-PCR)
- Ccr6: (TS28, RT-PCR)
- Ccr7: (TS28, RT-PCR)
- Ccr9 (C-C motif chemokine receptor 9): (TS28, northern) PMID:10229797
- Ccrl2: (TS28, RT-PCR)
- Cct4: (TS28, knock-in reporter) PMID:24194600
- Cd248: (TS28, RT-PCR) PMID:11489895
- Cd99 (CD99 antigen): (TS28, northern) PMID:15978751
- Cd99l2: (TS28, northern) PMID:12706889
- Cdc14a: (TS28, knock-in reporter) PMID:24194600
- Cdc34: (TS28, knock-in reporter) PMID:24194600
- Cdc42: (TS28, knock-in reporter) PMID:24194600
- Cdc7: (TS28, northern) PMID:9722556
- Cdc73: (TS28, immunohistochemistry) PMID:18212049
- Cdca5: (TS28, knock-in reporter) PMID:24194600
- Cdca8: (TS28, northern) PMID:18337066
- Cdh1: (TS27, immunohistochemistry) PMID:23209569; (TS28, immunohistochemistry) PMID:23209569; 1 more
- Cdh17: (TS28, immunohistochemistry) PMID:11376485; (TS28, northern) PMID:11376485
- Cdh4: (TS28, northern) PMID:8247017; (TS28, knock-in reporter) PMID:24194600
- Cdkl4: (TS28, knock-in reporter) PMID:24194600
- Cdr1os: (TS28, RT-PCR) PMID:29887379
- Cds2: (TS28, RNA in situ) PMID:16023307
- Cdx1: (TS24, RT-PCR) PMID:23266329; (TS28, northern) PMID:7903305; 4 more
- Cdx2: (TS24, RT-PCR) PMID:23266329; (TS26, immunohistochemistry) PMID:19100728; 5 more
- Ceacam1: (TS28, RT-PCR) PMID:11284729
- Ceacam10: (TS28, RNase protection) PMID:7744068
- Cebpa: (TS25, northern) PMID:9494081; (TS24, northern) PMID:9494081; 2 more
- Cebpb: (TS25, northern) PMID:9494081; (TS24, northern) PMID:9494081; 2 more
- Cebpd: (TS26, northern) PMID:12175512; (TS26, northern) PMID:9494081; 4 more
- Celsr2: (TS28, RT-PCR)
- Cenph: (TS28, RT-PCR) PMID:10488063
- Cep126: (TS28, knock-in reporter) PMID:24194600
- Cep164: (TS28, knock-in reporter) PMID:24194600
- Cep295nl: (TS26, RNA in situ) PMID:16985004; (TS28, knock-in reporter) PMID:24194600
- Cer1 (cerberus 1, DAN family BMP antagonist): (TS28, RT-PCR)
- Cers5: (TS28, knock-in reporter) PMID:24194600
- Cers6 (ceramide synthase 6): (TS26, RT-PCR) PMID:17299133
- Cfap126: (TS28, RT-PCR) PMID:22153975
- Cgn: (TS28, knock-in reporter) PMID:24194600
- Chd4 (chromodomain helicase DNA binding protein 4): (TS28, knock-in reporter) PMID:24194600
- Chic2 (cysteine-rich hydrophobic domain 2): (TS28, knock-in reporter) PMID:24194600
- Chmp4c: (TS28, knock-in reporter) PMID:24194600
- Chn1: (TS28, knock-in reporter) PMID:24194600
- Chpt1: (TS28, knock-in reporter) PMID:24194600
- Chrdl1: (TS26, RT-PCR) PMID:17299133
- Chrm4: (TS28, knock-in reporter) PMID:24194600
- Chrna2: (TS28, RT-PCR)
- Chrna7: (TS28, knock-in reporter) PMID:24194600
- Chst3: (TS28, RT-PCR)
- Chtf18: (TS28, knock-in reporter) PMID:24194600
- Cib1: (TS28, knock-in reporter) PMID:24194600
- Cib2: (TS22, RNA in situ) PMID:21854845; (TS18, RNA in situ) PMID:21854845
- Cited4: (TS28, knock-in reporter) PMID:24194600
- Ciz1: (TS28, RT-PCR) PMID:22366453
- Clca2: (TS28, RT-PCR)
- Clca3a1 (chloride channel accessory 3A1): (TS28, RT-PCR) PMID:11483609
- Clca3a2: (TS28, RT-PCR) PMID:11483609
- Clcc1: (TS28, knock-in reporter) PMID:24194600
- Cldn12: (TS28, knock-in reporter) PMID:24194600
- Cldn25: (TS28, RT-PCR) PMID:26729464
- Clec2d: (TS27, immunohistochemistry) PMID:11278931; (TS27, RNA in situ) PMID:11278931; 2 more
- Clec3b: (TS28, knock-in reporter) PMID:24194600
- Clec4d: (TS28, northern) PMID:9660840
- Clic5 (chloride intracellular channel 5): (TS28, knock-in reporter) PMID:24194600
- Clpx: (TS28, knock-in reporter) PMID:24194600
- Clu: (TS28, northern) PMID:8354695
- Clvs1: (TS28, knock-in reporter) PMID:24194600
- Cmtr2: (TS28, knock-in reporter) PMID:24194600
- Cnbp: (TS28, knock-in reporter) PMID:24194600
- Cnn1: (TS28, RNA in situ) PMID:8636144; (TS26, RNA in situ) PMID:8550594; 1 more
- Cnot1 (CCR4-NOT transcription complex, subunit 1): (TS28, western) PMID:21741365
- Cnot10: (TS28, western) PMID:21741365
- Cnot2: (TS28, western) PMID:21741365
- Cnot3: (TS28, western) PMID:21741365
- Cnot6: (TS28, western) PMID:21741365
- Cnot6l: (TS28, western) PMID:21741365
- Cnot7: (TS28, western) PMID:21741365
- Cnot8: (TS28, western) PMID:21741365
- Cnot9: (TS28, western) PMID:21741365
- Cnppd1: (TS28, knock-in reporter) PMID:24194600
- Col18a1: (TS28, knock-in reporter) PMID:24194600
- Col1a2: (TS28, knock-in reporter) PMID:24194600
- Col27a1: (TS28, RT-PCR) PMID:12714037
- Col6a1: (TS28, immunohistochemistry) PMID:18276594
- Col6a2: (TS28, immunohistochemistry) PMID:18276594
- Col6a3: (TS28, immunohistochemistry) PMID:18276594
- Col6a4: (TS28, RT-PCR) PMID:21057832; (TS26, RNA in situ) PMID:21057832; 1 more
- Colec10: (TS28, RT-PCR) PMID:12450124
- Commd7: (TS28, northern) PMID:12801642
- Comt: (TS28, knock-in reporter) PMID:24194600
- Coq2: (TS28, knock-in reporter) PMID:24194600
- Coq8b: (TS28, knock-in reporter) PMID:24194600
- Coro7: (TS26, RNA in situ) PMID:21130766
- Cox17: (TS28, northern) PMID:12370308
- Cox7c: (TS28, knock-in reporter) PMID:24194600
- Cr1l: (TS28, knock-in reporter) PMID:24194600
- Creb3l3: (TS26, RT-PCR) PMID:17299133
- Crim1: (TS26, RT-PCR) PMID:17299133
- Cript: (TS28, knock-in reporter) PMID:24194600
- Crot: (TS28, RT-PCR) PMID:28335007
- Csde1: (TS28, northern) PMID:7632727; (TS22, northern) PMID:7632727; 2 more
- Csf1: (TS28, RT-PCR) PMID:20504948
- Csf1r: (TS28, RT-PCR) PMID:20504948
- Csk: (TS28, knock-in reporter) PMID:24194600
- Ctdsp1: (TS28, knock-in reporter) PMID:24194600
- Cth: (TS28, northern) PMID:15038791; (TS28, western) PMID:15038791
- Ctnnb1: (TS27, immunohistochemistry) PMID:23209569; (TS24, immunohistochemistry) PMID:11834740; 2 more
- Ctnnbip1: (TS28, knock-in reporter) PMID:24194600
- Ctsc: (TS28, RT-PCR)
- Ctsk: (TS28, RT-PCR) PMID:12652657
- Ctso (cathepsin O): (TS28, knock-in reporter) PMID:24194600
- Cttn: (TS28, knock-in reporter) PMID:24194600
- Cul4a: (TS28, knock-in reporter) PMID:24194600
- Cx3cl1: (TS28, RT-PCR) PMID:15748167
- Cxadr: (TS28, RT-PCR) PMID:21269662
- Cxcl1: (TS26, RT-PCR) PMID:36640323
- Cxcl14: (TS28, RT-PCR) PMID:38338930
- Cxcl2: (TS26, RT-PCR) PMID:35493520; (TS27, RT-PCR) PMID:35493520
- Cxcr2: (TS27, RT-PCR) PMID:35493520; (TS26, RT-PCR) PMID:35493520
- Cxcr3: (TS28, RT-PCR)
- Cxcr4: (TS28, northern) PMID:8962122
- Cyb5d1: (TS28, knock-in reporter) PMID:24194600
- Cyb5d2: (TS28, RT-PCR) PMID:19968755; (TS28, knock-in reporter) PMID:24194600
- Cyb5r3: (TS28, knock-in reporter) PMID:24194600
- Cyp2u1: (TS28, knock-in reporter) PMID:24194600
- Cyp2w1: (TS24, western) PMID:25844926; (TS21, RT-PCR) PMID:25844926; 7 more
- Cyp3a11: (TS28, nuclease S1) PMID:7813478
- Cyp4f16: (TS28, knock-in reporter) PMID:24194600
- Cyp7b1 (cytochrome P450, family 7, subfamily b, polypeptide 1): (TS28, knock-in reporter) PMID:24194600
- D030025E07Rik (RIKEN cDNA D030025E07 gene): (TS28, RT-PCR) PMID:34861058
- Daam1: (TS28, knock-in reporter) PMID:24194600; (TS28, RT-PCR) PMID:26272686
- Daam2: (TS28, RT-PCR) PMID:26272686
- Dab2: (TS28, northern) PMID:10340473
- Dach1: (TS28, knock-in reporter) PMID:24194600
- Dact1: (TS28, northern) PMID:16881060; (TS28, RT-PCR) PMID:24681206
- Dact2: (TS28, northern) PMID:16881060
- Dact3: (TS28, northern) PMID:16881060
- Dapk1: (TS28, knock-in reporter) PMID:24194600
- Dbf4: (TS28, knock-in reporter) PMID:24194600
- Dbn1: (TS28, knock-in reporter) PMID:24194600
- Dbr1: (TS28, knock-in reporter) PMID:24194600
- Dcaf10: (TS28, knock-in reporter) PMID:24194600
- Dcc (DCC netrin 1 receptor): (TS28, RT-PCR) PMID:8570174
- Dcn: (TS28, northern) PMID:11152695
- Dcps: (TS28, knock-in reporter) PMID:24194600
- Ddc: (TS27, RT-PCR) PMID:17967881
- Ddx39a: (TS28, knock-in reporter) PMID:24194600
- Ddx3x: (TS28, northern) PMID:8649829
- Dennd2d: (TS28, knock-in reporter) PMID:24194600
- Dhx29: (TS28, knock-in reporter) PMID:24194600
- Dhx30: (TS28, knock-in reporter) PMID:24194600
- Diaph1: (TS28, RT-PCR) PMID:26272686
- Diaph3: (TS28, RT-PCR) PMID:26272686
- Dicer1: (TS28, knock-in reporter) PMID:24194600
- Dip2a: (TS28, RT-PCR) PMID:20861081
- Dixdc1: (TS28, northern) PMID:15857680; (TS28, RT-PCR) PMID:15857680
- Dlgap5: (TS28, northern) PMID:18676373
- Dll1: (TS28, northern) PMID:9315665
- Dll4: (TS28, RNA in situ) PMID:12617809
- Dmac2l: (TS28, knock-in reporter) PMID:24194600
- Dmap1: (TS28, knock-in reporter) PMID:24194600
- Dmbt1: (TS28, western) PMID:10444583
- Dmrta1: (TS23, RT-PCR) PMID:16971476; (TS18, RT-PCR) PMID:16971476; 2 more
- Dnaja1: (TS28, knock-in reporter) PMID:24194600
- Dnaja4: (TS28, knock-in reporter) PMID:24194600
- Dnajb12: (TS28, knock-in reporter) PMID:24194600
- Dnajb3: (TS28, knock-in reporter) PMID:24194600
- Dnajc14 (DnaJ heat shock protein family (Hsp40) member C14): (TS28, knock-in reporter) PMID:24194600
- Dnajc16: (TS28, knock-in reporter) PMID:24194600
- Dnajc28: (TS28, knock-in reporter) PMID:24194600
- Dnajc7: (TS28, knock-in reporter) PMID:24194600
- Dnajc9: (TS28, knock-in reporter) PMID:24194600
- Dnm1: (TS27, RT-PCR) PMID:37042948
- Dnm2: (TS27, RT-PCR) PMID:37042948
- Dnm3: (TS27, RT-PCR) PMID:37042948
- Dnmt3b: (TS28, northern) PMID:12801642
- Dnttip1: (TS28, knock-in reporter) PMID:24194600
- Dok2: (TS28, western) PMID:10428862
- Dok5: (TS28, RT-PCR) PMID:19800350
- Dph1: (TS28, northern) PMID:11527402
- Dpm2 (dolichyl-phosphate mannosyltransferase subunit 2, regulatory): (TS28, knock-in reporter) PMID:24194600
- Dpy19l4: (TS28, northern) PMID:11297529
- Dstyk: (TS28, western) PMID:17123648; (TS28, northern) PMID:17123648
- Duoxa2 (dual oxidase maturation factor 2): (TS28, RT-PCR) PMID:20233719
- Dvl2: (TS28, RNase protection) PMID:8887313
- E2f2: (TS20, RT-PCR) PMID:17131407
- E2f5 (E2F transcription factor 5): (TS26, RT-PCR) PMID:17299133
- Eaf1: (TS28, knock-in reporter) PMID:24194600
- Ece1 (endothelin converting enzyme 1): (TS20, RT-PCR) PMID:17131407; (TS22, RT-PCR) PMID:17131407
- Eci2: (TS28, knock-in reporter) PMID:24194600
- Ecrg4: (TS28, RT-PCR) PMID:21349154
- Eda2r: (TS28, RT-PCR) PMID:14749376
- Edn3: (TS24, RNA in situ) PMID:9895385; (TS20, RT-PCR) PMID:17131407; 2 more
- Ednra: (TS28, knock-in reporter) PMID:24194600
- Ednrb: (TS20, RNA in situ) PMID:9895385; (TS20, RT-PCR) PMID:17131407
- Eef1akmt2: (TS28, knock-in reporter) PMID:24194600
- Efemp2: (TS28, RT-PCR)
- Egln3: (TS28, knock-in reporter) PMID:24194600
- Ehbp1l1: (TS27, RT-PCR) PMID:37042948
- Ehf: (TS26, RT-PCR) PMID:17299133
- Eif1ad: (TS28, knock-in reporter) PMID:24194600
- Eif1b: (TS28, knock-in reporter) PMID:24194600
- Eif4h: (TS28, knock-in reporter) PMID:24194600
- Elavl1: (TS28, knock-in reporter) PMID:24194600
- Elf3: (TS28, northern) PMID:9395241; (TS25, northern) PMID:9395241; 3 more
- Elof1: (TS28, knock-in reporter) PMID:24194600
- Emc10: (TS28, knock-in reporter) PMID:24194600
- Emc8: (TS28, knock-in reporter) PMID:24194600
- Emc9 (ER membrane protein complex subunit 9): (TS28, RT-PCR) PMID:11345588
- Emg1: (TS28, knock-in reporter) PMID:24194600
- Emilin3: (TS28, knock-in reporter) PMID:24194600
- Eno2: (TS27, immunohistochemistry) PMID:8657308
- Enox1: (TS28, knock-in reporter) PMID:24194600
- Enpp5 (ectonucleotide pyrophosphatase/phosphodiesterase 5): (TS28, knock-in reporter) PMID:24194600
- Entpd5: (TS28, northern) PMID:10506756
- Epas1: (TS28, knock-in reporter) PMID:24194600
- Epb41: (TS28, knock-in reporter) PMID:24194600
- Epb41l1: (TS28, knock-in reporter) PMID:24194600
- Epb41l4a: (TS28, knock-in reporter) PMID:24194600
- Epb41l4b: (TS28, knock-in reporter) PMID:24194600
- Epcam: (TS27, knock-in reporter) PMID:23209569; (TS27, immunohistochemistry) PMID:23209569
- Epgn: (TS28, knock-in reporter) PMID:24194600
- Eps8l2: (TS24, RT-PCR) PMID:23266329; (TS22, RT-PCR) PMID:23266329; 1 more
- Eps8l3: (TS24, RT-PCR) PMID:23266329; (TS22, RT-PCR) PMID:23266329
- Erap1: (TS28, RT-PCR)
- Eras: (TS28, RT-PCR) PMID:28117393
- Ermp1: (TS28, knock-in reporter) PMID:24194600
- Esrra: (TS28, knock-in reporter) PMID:24194600
- Esrrg: (TS28, RT-PCR)
- Ets1: (TS20, RT-PCR) PMID:17131407
- Evl: (TS28, knock-in reporter) PMID:24194600
- Exosc8: (TS28, knock-in reporter) PMID:24194600
- F2rl1 (F2R like trypsin receptor 1): (TS28, RT-PCR) PMID:20152175; (TS28, knock-in reporter) PMID:24194600
- Fabp1: (TS26, immunohistochemistry) PMID:19100728; (TS28, knock-in reporter) PMID:24194600
- Fabp6: (TS28, RT-PCR) PMID:23747249
- Faim: (TS28, RT-PCR) PMID:11483211
- Faim2: (TS28, RT-PCR)
- Fam120b: (TS28, knock-in reporter) PMID:24194600
- Fam13b: (TS28, knock-in reporter) PMID:24194600
- Fam217b: (TS28, knock-in reporter) PMID:24194600
- Fastkd5 (FAST kinase domains 5): (TS28, knock-in reporter) PMID:24194600
- Fbn2: (TS21, immunohistochemistry) PMID:11470817
- Fbp2 (fructose bisphosphatase 2): (TS28, knock-in reporter) PMID:24194600
- Fbxl16: (TS28, knock-in reporter) PMID:24194600
- Fbxl19 (F-box and leucine-rich repeat protein 19): (TS21, RT-PCR) PMID:16971476; (TS18, RT-PCR) PMID:16971476; 2 more
- Fbxl20: (TS28, knock-in reporter) PMID:24194600
- Fbxo11: (TS28, knock-in reporter) PMID:24194600
- Fbxo30: (TS28, knock-in reporter) PMID:24194600
- Fcgbp: (TS28, knock-in reporter) PMID:24194600
- Fcgrt: (TS26, RT-PCR) PMID:17983586
- Fdxacb1: (TS28, knock-in reporter) PMID:24194600
- Fermt1: (TS28, RT-PCR) PMID:16876785; (TS28, northern) PMID:16876785
- Fermt2: (TS28, northern) PMID:16876785; (TS28, RT-PCR) PMID:16876785
- Fermt3: (TS28, northern) PMID:16876785; (TS28, RT-PCR) PMID:16876785
- Ffar3: (TS28, RT-PCR) PMID:21518883
- Fgd5: (TS28, RT-PCR) PMID:22328776
- Fgf14: (TS28, RNase protection) PMID:10640713
- Fgf15: (TS28, RT-PCR) PMID:23747249
- Fhdc1: (TS28, RT-PCR) PMID:26272686
- Fhod1: (TS28, RT-PCR) PMID:26272686
- Fhod3: (TS28, RT-PCR) PMID:26272686
- Firre: (TS22, RNA in situ) PMID:24463464
- Fitm1 (fat storage-inducing transmembrane protein 1): (TS28, RT-PCR) PMID:11345588
- Fitm2: (TS28, knock-in reporter) PMID:24194600
- Fkbp6: (TS28, knock-in reporter) PMID:24194600
- Fkbp8: (TS28, western) PMID:25077969
- Flcn: (TS28, RT-PCR) PMID:19850877
- Flt4: (TS26, immunohistochemistry) PMID:26079578
- Fmn1 (formin 1): (TS28, northern) PMID:2392150; (TS28, RNase protection) PMID:2392150; 2 more
- Fmnl1: (TS28, RT-PCR) PMID:26272686
- Fosl2: (TS24, RNA in situ) PMID:7700631
- Foxa1: (TS24, RT-PCR) PMID:23266329; (TS23, immunohistochemistry) PMID:18336786; 4 more
- Foxa2: (TS25, immunohistochemistry) PMID:18336786; (TS27, immunohistochemistry) PMID:18336786; 3 more
- Foxa3: (TS28, RNase protection) PMID:8034310
- Foxc1: (TS28, RNase protection) PMID:9767123
- Foxf1: (TS28, northern) PMID:9486531
- Foxj2: (TS28, northern) PMID:11025217
- Foxl1: (TS22, RNA in situ) PMID:41015031; (TS21, RNA in situ) PMID:41015031; 2 more
- Foxo1: (TS28, knock-in reporter) PMID:24194600
- Foxo3: (TS28, knock-in reporter) PMID:24194600
- Foxp1: (TS28, knock-in reporter) PMID:24194600; (TS28, northern) PMID:11358962
- Foxp2: (TS28, northern) PMID:11358962
- Foxs1: (TS24, RT-PCR) PMID:18288644
- Fras1: (TS28, RT-PCR) PMID:17462874
- Frem1: (TS28, RT-PCR) PMID:17462874
- Frem2 (Fras1 related extracellular matrix protein 2): (TS28, RT-PCR) PMID:17462874
- Frmd4b: (TS28, knock-in reporter) PMID:24194600
- Frs2: (TS28, RT-PCR) PMID:19187780; (TS28, RT-PCR) PMID:11335123; 2 more
- Frs3: (TS28, RT-PCR) PMID:11335123
- Fscn1: (TS28, northern) PMID:7738015; (TS28, western) PMID:7738015
- Fst: (TS26, RT-PCR) PMID:17299133
- Fstl1: (TS28, RT-PCR) PMID:20861081; (TS26, RT-PCR) PMID:17299133; 1 more
- Fstl3: (TS26, RT-PCR) PMID:17299133
- Fstl5: (TS26, RT-PCR) PMID:17299133
- Furin: (TS28, knock-in reporter) PMID:24194600
- Fzd1: (TS28, RT-PCR)
- Fzd10: (TS22, RNA in situ) PMID:21854845; (TS18, RNA in situ) PMID:21854845; 1 more
- Fzd2: (TS26, northern) PMID:10903145
- Fzd5: (TS22, RT-PCR) PMID:23266329
- Fzd6: (TS28, RT-PCR)
- Fzd8: (TS28, RT-PCR)
- G6pc1: (TS28, northern) PMID:9822626; (TS28, northern) PMID:9750160
- Gabarapl2: (TS28, knock-in reporter) PMID:24194600
- Gabbr1: (TS28, RT-PCR)
- Gabpa: (TS28, northern) PMID:15656975; (TS28, RT-PCR) PMID:15656975
- Gabpb1: (TS28, RT-PCR) PMID:15656975; (TS28, northern) PMID:15656975
- Gabra3: (TS28, RT-PCR)
- Gabra4: (TS28, RT-PCR)
- Gabrp: (TS28, RT-PCR)
- Gad1 (glutamate decarboxylase 1): (TS28, RT-PCR) PMID:25322942
- Gad2: (TS28, RT-PCR) PMID:25322942
- Galr1: (TS28, RT-PCR)
- Gata2: (TS26, RT-PCR) PMID:17299133; (TS20, RT-PCR) PMID:17131407
- Gata4: (TS28, northern) PMID:8455608
- Gata5: (TS28, northern) PMID:9119112
- Gata6: (TS28, northern) PMID:8660897; (TS26, RT-PCR) PMID:17299133
- Gba1 (glucosylceramidase beta 1): (TS27, RNA in situ) PMID:11749048
- Gdf1: (TS26, RT-PCR) PMID:17299133
- Gdnf: (TS20, RT-PCR) PMID:22855506; (TS20, RT-PCR) PMID:17131407; 4 more
- Gfod1: (TS28, knock-in reporter) PMID:24194600
- Gfod2: (TS28, knock-in reporter) PMID:24194600
- Gfpt1: (TS28, knock-in reporter) PMID:24194600
- Gfra1: (TS20, RT-PCR) PMID:22855506; (TS20, RT-PCR) PMID:17131407; 4 more
- Gfra2: (TS22, RT-PCR) PMID:22855506; (TS23, RT-PCR) PMID:22855506; 3 more
- Gfra3: (TS23, RT-PCR) PMID:22855506; (TS22, RT-PCR) PMID:22855506; 2 more
